Organism: Homo sapiens
Source: Alliance of Genome Resources disease annotations
Evidence codes: IAGP association of genotype and phenotype; IEA electronic annotation

Associated genes (1):
- LTV1 (LTV1 ribosome biogenesis factor): implicated, IAGP | implicated via orthology, IEA based on LTV1 (Sce)

Disease: inflammatory poikiloderma with hair abnormalities and acral keratoses
A skin disease characterized by mottled hyper- and hypopigmentation of the skin, sparse scalp hair and eyelashes, sparse or absent eyebrows, and palmoplantar keratoses that has material basis in homozygous mutation in the LTV1 gene on chromosome 6q24.2.
Identifier: DOID:0070510
Synonyms: IPHAK; LIPHAK; LIPHAK syndrome
Parent terms: is a autosomal recessive disease; is a pigmentation disease; is a palmoplantar keratosis; is a hair disease; is a Skin Abnormalities
